Organism: Mus musculus
Source: miEAA, miRTarBase mature

microRNAs (15):
- mmu-miR-1896
- mmu-miR-28b
- mmu-miR-3064-5p
- mmu-miR-466i-3p
- mmu-miR-466o-3p
- mmu-miR-362-3p
- mmu-miR-5133
- mmu-miR-3085-3p
- mmu-miR-466m-3p
- mmu-miR-3470a
- mmu-miR-129-2-3p
- mmu-miR-329-3p
- mmu-miR-466f-3p
- mmu-miR-28c
- mmu-miR-129-1-3p

microRNA set: Slx1b
